glucan 1,4-alpha-glucosidase activity
Dictyostelium discoideum, Gene Ontology annotations

Catalysis of the hydrolysis of terminal (1->4)-linked alpha-D-glucose residues successively from non-reducing ends of the chains with release of beta-D-glucose.

Identifier: GO:0004339
Synonyms: glucoamylase activity
Parent terms: is a alpha-glucosidase activity
Aspect: molecular function
Evidence codes: IEA electronic annotation

Genes annotated directly (1):
- gaa (alpha-glucoside hydrolase): enables, IEA
